endosome to plasma membrane protein transport
Schizosaccharomyces pombe, Gene Ontology annotations

The directed movement of proteins from the endosome to the plasma membrane in transport vesicles.

Identifier: GO:0099638
Parent terms: is a intracellular protein transport; is a endocytic recycling; is a establishment of protein localization to plasma membrane; is a protein localization to plasma membrane
Aspect: biological process
Evidence codes: IBA biological aspect of ancestor; IDA direct assay; IMP mutant phenotype

Genes annotated directly (7):
- apl2 (AP-1 adaptor complex beta subunit Apl2): involved in, IDA PMID:19624755
- apl4 (AP-1 complex subunit gamma): involved in, IDA PMID:19624755
- apm1 (AP-1 complex subunit mu): involved in, IDA PMID:19624755; IMP PMID:22848669
- chc1 (clathrin heavy chain Chc1): involved in, IMP PMID:22848669
- vas2 (AP-1 complex subunit sigma): involved in, IDA PMID:19624755
- vps35 (retromer complex subunit Vps35): involved in, IBA
- ypt3 (Rab11 family GTPase Ypt3): involved in, IMP PMID:22848669
